Organism: Mus musculus
Source: singleCellBase
Tissue: Brain

Markers, PMID 31768071 (3):
- Calb2 (calbindin 2)
- Eomes (eomesodermin)
- Lmx1a (LIM homeobox transcription factor 1 alpha)

Cell type: Unipolar brush cells of the dorsal cochlear nucleus, Brain
Papers: Stalled developmental programs at the root of pediatric brain tumors
